Organism: Mus musculus
Source: miEAA, NPInter mature

microRNAs (5):
mmu-miR-374c-5p mmu-miR-539-3p mmu-miR-381-3p mmu-miR-532-5p mmu-miR-5127

microRNA set: NONMMUG001149
